# cholecystitis

Organism: Homo sapiens
Source: Harmonizome dataset GeneRIF Biological Term Annotations
Set type: biological term
Association: gene-biological term associations from literature-supported statements describing functions of genes
Measurement: association by literature curation

A cholangitis that is an inflammation of the gallbladder. (Human Disease Ontology, DOID_1949)

Genes (13):
CCN2, CDH1, CLDN1, CLDN2, CXCL16, FAS, FHIT, KRT18, OCLN, S100A8, S100A9, TFPI, TP53
